# energy coupled proton transmembrane transport, against electrochemical gradient (GO:0015988)

Organism: Drosophila melanogaster
Source: FlyEnrichr library GO Biological Process 2018
Set type: genes annotated to a Gene Ontology biological process

Genes (32):
Vha36-3, VhaPPA1-1, VhaSFD, Vha100-5, Vha100-3, Vha44, JYalpha, Vha36-2, Vha26, Vha68-3, Atpalpha, Vha55, Vha14-2, Vha16-5, VhaAC39-1, Vha16-2, Vha36-1, Vha16-3, Vha100-1, Vha14-1, VhaAC39-2, VhaPPA1-2, Vha68-2, Vha13, ND-20,
Vha16-1, VhaM9, Vha100-4, VhaAC45, Vha100-2, ND-20L, Vha16-4
